nitrite reductase activity (GO:0098809)
Homo sapiens, miEAA, GO Annotations indirect mature

microRNAs (25):
- hsa-miR-100-5p
- hsa-miR-1236-3p
- hsa-miR-140-3p
- hsa-miR-155-5p
- hsa-miR-26b-5p
- hsa-miR-34b-3p
- hsa-miR-4279
- hsa-miR-4428
- hsa-miR-4434
- hsa-miR-4516
- hsa-miR-4659a-3p
- hsa-miR-4659b-3p
- hsa-miR-4668-5p
- hsa-miR-4691-5p
- hsa-miR-4793-5p
- hsa-miR-5003-3p
- hsa-miR-513b-3p
- hsa-miR-5196-3p
- hsa-miR-5703
- hsa-miR-627-3p
- hsa-miR-6792-3p
- hsa-miR-6875-3p
- hsa-miR-6881-3p
- hsa-miR-877-3p
- hsa-miR-942-5p
